Organism: Danio rerio
Source: FishEnrichr library GO Cellular Component 2018
Set type: genes annotated to a Gene Ontology cellular component

Genes (91):
eif2a, eif2ak2, eif2ak3, eif2d, mcts1, mrpl1, mrps18a, mrps18c, mrps5, naa10, nhp2, pkz, rack1, rpl10, rpl10a, rpl11, rpl12, rpl13, rpl13a, rpl14, rpl15, rpl17, rpl18, rpl18a, rpl19,
rpl21, rpl22, rpl22l1, rpl23, rpl23a, rpl24, rpl26, rpl27, rpl28, rpl29, rpl3, rpl30, rpl31, rpl32, rpl35, rpl35a, rpl36, rpl36a, rpl38, rpl39, rpl4, rpl5a, rpl5b, rpl6, rpl7,
rpl7a, rpl7l1, rpl8, rpl9, rplp0, rplp1, rps10, rps11, rps12, rps13, rps14, rps15, rps15a, rps16, rps19, rps2, rps21, rps23, rps26, rps26l, rps27, rps27a, rps27l, rps28, rps29,
rps3, rps4x, rps5, rps7, rps8a, rps8b, rps9, rpsa, rsl1d1, rsl24d1, si:dkey-159f12, snu13a, snu13b, surf6, uba52, znf622

Gene set: cytosolic ribosome (GO:0022626)
